Gene list: Chiari malformation type 4
Species: Homo sapiens
Database: Enrichr library Rare Diseases AutoRIF ARCHS4 Predictions
Set type: genes associated with a disease
Resource: https://amp.pharm.mssm.edu/geneshot/

Genes (200):
RHOB EPHX1 AGT SORT1 THRA PANK3 ZC3H7B PRRC2A SH3PXD2B SERPIND1 LSS SPTAN1 APOH FGF1 HPR ITIH3 PKP4 AHCYL1 TEAD1 PCDHGC3 GANAB MTCL2 UBR4 ALDH3A2 AMBP
H6PD GTF2I C3 MLEC TAOK2 NOMO1 KCNJ10 AFDN KIF1C IPO7 PLCG1 FAM168B GLUD1 ACSS3 BMPR2 ATN1 CANX CTNNA1 SLC39A7 MAP4 GTF3C1 NCKAP1 NID1 SPAG9 DAAM2
SLC25A18 SEPTIN8 ZCCHC14 PTPRK TNPO2 AFF4 DYNLL2 F2 CDC42BPB PC WNK1 MACF1 ALB BOK CNOT12 MTSS2 ARHGEF25 SCARB2 SNX33 ZCCHC24 VPS13D AOX1 MPDZ PTPN11 LIFR
TANC1 KIF1B FGL1 HTT WWC2 RAD23B COBL GPT2 MEGF8 GTF2IP4 EPB41L2 ALDH4A1 ARHGAP21 ZNF664 SLC39A14 PTPRM SECISBP2L TRRAP TLN2 FAM168A CPB2 ABAT DVL3 NEO1 GPR107
SUPT6H PAH DAG1 ZFYVE9 NOP9 ITIH2 ARHGEF11 ARHGEF12 FADS2 NUMA1 NDST1 PRRC2B SLC23A2 TRIO SKI LRP4 CTNND1 LRIG1 EXOC6B CFH SEPTIN2 ATP2A2 BPNT2 PRPF8 C4A
ARHGAP35 C2orf72 TF HDLBP DYNC1H1 LAMC1 PTPRS DYNC1LI2 MINK1 TMEM63B MAOB CLIP2 RRBP1 MAT1A ARHGEF17 QKI SCRN1 FTCD MYRF FMNL2 A2M SLC12A4 LRP1 GPRC5B SPTBN1
TM9SF3 PLEKHB1 RTKN TJP2 CFI POR SASH1 SERPINF2 ABL1 AP2B1 SLC38A3 APP NACC2 DOCK1 EIF4G1 SLC25A23 ORM2 CTNNB1 DST C1S YWHAG WDFY3 AGAP1 CTIF CLTC
MPRIP BCL2L2 HECTD1 NDRG2 TJP1 HIPK2 ACACA PROC ZHX3 HSD17B4 PLXNB1 ATRN HUWE1 GNB1 ABCA2 ADIPOR2 SREBF2 F11 NFE2L1 LAMB2 C4B FUBP3 C5 UGT2B10 DAB2IP
